GO term: negative regulation of phenotypic switching
Species: Canis lupus familiaris
Database: Gene Ontology annotations
Description: Any process that stops, prevents or reduces the frequency, rate or extent of phenotypic switching.
Identifier: GO:1900240
Synonyms: down regulation of phenotypic switching; down-regulation of phenotypic switching; downregulation of phenotypic switching
Parent terms: is a negative regulation of cellular process; is a regulation of phenotypic switching
Regulates: negatively regulates phenotypic switching
Aspect: biological process
Evidence codes: IEA electronic annotation

Genes annotated directly (1):
- DNMT1 (DNA methyltransferase 1): involved in, IEA
